Relations of Homo sapiens CCDC57 in curated interaction databases, through Pathway Commons

CCDC57 interacts with ABI1 (IntAct/BioGRID) [PMID 32296183]; ABI2 (IntAct/BioGRID) [PMID 32296183]; ABLIM1 (IntAct/BioGRID) [PMID 32296183]; AMOTL2 (IntAct/BioGRID) [PMID 32296183]; ANKRD23 (IntAct/BioGRID) [PMID 32296183]; AQP1 (IntAct/BioGRID) [PMID 25416956]; ARID5A (IntAct/BioGRID) [PMID 32296183]; ARL4A (IntAct/BioGRID) [PMID 25416956]; AXIN1 (IntAct/BioGRID) [PMID 26871637]; BCAR3 (IntAct/BioGRID) [PMID 32296183]; BEX2 (IntAct/BioGRID) [PMID 32296183]; BORCS6 (IntAct/BioGRID) [PMID 26186194, 28514442, 33961781]; C19orf44 (IntAct/BioGRID) [PMID 32296183]; C2CD6 (IntAct/BioGRID) [PMID 32296183]; CBX8 (IntAct/BioGRID) [PMID 25416956]; CBY2 (IntAct/BioGRID) [PMID 32296183]; CCDC120 (IntAct/BioGRID) [PMID 25416956, 32296183]; CCDC33 (BioGRID) [PMID 32296183]; CDC20B (IntAct/BioGRID) [PMID 25416956]; CEP57L1 (IntAct/BioGRID) [PMID 25416956]; CFAP53 (IntAct/BioGRID) [PMID 32296183]; COIL (IntAct/BioGRID) [PMID 32296183]; CRTC2 (IntAct/BioGRID) [PMID 32296183]; CWF19L2 (IntAct/BioGRID) [PMID 25416956]; DCLK2 (IntAct/BioGRID) [PMID 32296183].
CCDC57 interacts with DEUP1 (BioGRID) [PMID 24613305]; DISC1 (IntAct/BioGRID) [PMID 31413325, 32296183]; DTX2 (IntAct/BioGRID) [PMID 32296183]; ECPAS (BioGRID) [PMID 20682791]; EFHC2 (IntAct/BioGRID) [PMID 32296183]; EIF3D (IntAct/BioGRID) [PMID 32296183]; EIF4G1 (IntAct/BioGRID) [PMID 32296183]; ELOA (IntAct/BioGRID) [PMID 32296183]; EMILIN3 (IntAct/BioGRID) [PMID 32296183]; ESS2 (IntAct/BioGRID) [PMID 32296183]; FAM107A (IntAct/BioGRID) [PMID 32296183]; FAM161A (IntAct/BioGRID) [PMID 25416956, 32296183]; FAM161B (IntAct/BioGRID) [PMID 32296183]; FAM228A (IntAct/BioGRID) [PMID 32296183]; FAM50B (IntAct/BioGRID) [PMID 25416956]; FAM90A1 (IntAct/BioGRID) [PMID 25416956, 32296183]; FH (IntAct/BioGRID) [PMID 32296183]; FKBP5 (IntAct) [PMID 25036637]; FOXD4L1 (IntAct/BioGRID) [PMID 32296183]; FTO (IntAct/BioGRID) [PMID 32296183]; GFAP (IntAct/BioGRID) [PMID 32296183]; GIGYF1 (IntAct/BioGRID) [PMID 32296183]; GPBP1 (IntAct/BioGRID) [PMID 32296183]; GPKOW (IntAct/BioGRID) [PMID 25416956]; GRPEL1 (IntAct/BioGRID) [PMID 32296183].
CCDC57 interacts with HAUS1 (IntAct/BioGRID) [PMID 25416956]; HBA1 (IntAct/BioGRID) [PMID 25416956]; HBA2 (IntAct/BioGRID) [PMID 25416956]; HDX (IntAct/BioGRID) [PMID 32296183]; HNRNPL (BioGRID) [PMID 28611215]; HSFX1 (IntAct/BioGRID) [PMID 25036637]; HSFX2 (IntAct/BioGRID) [PMID 25036637]; IHO1 (IntAct/BioGRID) [PMID 32296183]; IKZF3 (IntAct/BioGRID) [PMID 32296183]; INCA1 (IntAct/BioGRID) [PMID 32296183]; INTS2 (IntAct/BioGRID) [PMID 32296183]; JRK (IntAct/BioGRID) [PMID 32296183]; KANK2 (IntAct/BioGRID) [PMID 32296183]; KIAA0408 (IntAct/BioGRID) [PMID 32296183]; KIF14 (BioGRID) [PMID 31586073]; KLF1 (IntAct/BioGRID) [PMID 32296183]; KLF15 (IntAct/BioGRID) [PMID 32296183]; KPRP (IntAct/BioGRID) [PMID 32296183]; KRT4 (IntAct/BioGRID) [PMID 32296183]; KRT76 (IntAct/BioGRID) [PMID 32296183]; KRTAP13-2 (IntAct/BioGRID) [PMID 32296183]; KRTAP13-3 (IntAct/BioGRID) [PMID 32296183]; LENG1 (IntAct/BioGRID) [PMID 25416956, 32296183]; LINC00526 (IntAct) [PMID 25416956]; LZTS1 (IntAct/BioGRID) [PMID 32296183].
CCDC57 interacts with MAD1L1 (IntAct/BioGRID) [PMID 32296183]; MDM1 (IntAct/BioGRID) [PMID 32296183]; MFAP1 (IntAct/BioGRID) [PMID 25416956]; MT1E (IntAct/BioGRID) [PMID 32296183]; MYOZ3 (IntAct/BioGRID) [PMID 32296183]; NAB2 (IntAct/BioGRID) [PMID 32296183]; NAPRT (IntAct/BioGRID) [PMID 25416956]; NCOA5 (BioGRID) [PMID 32296183]; NDC80 (BioGRID) [PMID 34079125]; NELFE (IntAct/BioGRID) [PMID 25416956]; NIN (BioGRID) [PMID 28718761]; NINL (BioGRID) [PMID 28718761]; NME4 (IntAct/BioGRID) [PMID 32296183]; NUMA1 (IntAct/BioGRID) [PMID 23718855, 25416956]; OFD1 (IntAct/BioGRID) [PMID 26638075]; OR2T12 (BioGRID) [PMID 25416956]; PAK5 (IntAct/BioGRID) [PMID 32296183]; PCM1 (BioGRID) [PMID 34079125]; PER1 (IntAct/BioGRID) [PMID 24722188]; POM121 (IntAct/BioGRID) [PMID 32296183]; POM121C (BioGRID) [PMID 32296183]; PPHLN1 (IntAct/BioGRID) [PMID 25416956]; PPP1R18 (IntAct/BioGRID) [PMID 25416956]; PRAM1 (IntAct/BioGRID) [PMID 25416956, 32296183]; PRDM6 (IntAct/BioGRID) [PMID 32296183].
CCDC57 interacts with PROSER3 (IntAct/BioGRID) [PMID 32296183]; PRPF18 (IntAct/BioGRID) [PMID 32296183]; PRPF31 (IntAct/BioGRID) [PMID 25416956, 25910212, 32296183]; PRR3 (IntAct/BioGRID) [PMID 25416956]; PSMB4 (IntAct/BioGRID) [PMID 32296183]; PTCHD3 (IntAct/BioGRID) [PMID 32296183]; PTPN7 (IntAct/BioGRID) [PMID 25416956]; RAB3IL1 (IntAct/BioGRID) [PMID 25416956]; RASD1 (IntAct/BioGRID) [PMID 32296183]; RBM48 (IntAct/BioGRID) [PMID 32296183]; RDM1 (IntAct/BioGRID) [PMID 32296183]; RET (BioGRID) [PMID 34079125]; RINT1 (IntAct/BioGRID) [PMID 32296183]; RNF6 (BioGRID) [PMID 26871637]; ROBO3 (BioGRID) [PMID 25416956, 32296183]; RUSC1 (IntAct/BioGRID) [PMID 32296183]; RXRB (BioGRID) [PMID 26871637]; SAXO4 (IntAct/BioGRID) [PMID 32296183]; SFI1 (BioGRID) [PMID 21516116, 25416956]; SH3KBP1 (IntAct/BioGRID) [PMID 32296183]; SHISA6 (IntAct/BioGRID) [PMID 32296183]; SIRPA (BioGRID) [PMID 25416956, 32296183]; SLC16A11 (IntAct) [PMID 28666119]; SLC25A48 (IntAct/BioGRID) [PMID 32296183]; SMG9 (IntAct/BioGRID) [PMID 32296183].
CCDC57 interacts with SNRNP35 (IntAct/BioGRID) [PMID 32296183]; SORBS3 (IntAct/BioGRID) [PMID 32296183]; SPMIP2 (IntAct/BioGRID) [PMID 32296183]; SPMIP6 (IntAct/BioGRID) [PMID 32296183]; SPRY1 (IntAct/BioGRID) [PMID 32296183]; SYT6 (IntAct/BioGRID) [PMID 32296183]; TBC1D22B (IntAct/BioGRID) [PMID 25416956]; TCP10L (IntAct/BioGRID) [PMID 32296183]; TFIP11 (IntAct/BioGRID) [PMID 32296183]; TFPT (IntAct/BioGRID) [PMID 32296183]; TIMM44 (IntAct/BioGRID) [PMID 32296183]; TLE5 (IntAct/BioGRID) [PMID 25416956]; TMEM100 (IntAct/BioGRID) [PMID 25416956, 32296183]; TNNI1 (IntAct/BioGRID) [PMID 32296183]; TP53BP2 (BioGRID) [PMID 32296183]; TRIM14 (IntAct/BioGRID) [PMID 32296183]; TRIM29 (IntAct/BioGRID) [PMID 32296183]; TSEN54 (IntAct/BioGRID) [PMID 32296183]; TSGA10IP (IntAct/BioGRID) [PMID 25416956, 32296183]; TSHZ2 (IntAct/BioGRID) [PMID 32296183]; TXLNA (IntAct/BioGRID) [PMID 32296183]; USP15 (IntAct/BioGRID) [PMID 25416956]; USP2 (IntAct/BioGRID) [PMID 25416956]; UTP14C (BioGRID) [PMID 25416956]; VIRMA (BioGRID) [PMID 29507755].
CCDC57 interacts with VPS52 (IntAct/BioGRID) [PMID 32296183]; XRCC6 (IntAct/BioGRID) [PMID 26496610]; YJU2 (IntAct/BioGRID) [PMID 32296183]; ZBTB4 (IntAct/BioGRID) [PMID 32296183]; ZC2HC1C (IntAct/BioGRID) [PMID 32296183]; ZFC3H1 (IntAct/BioGRID) [PMID 25416956]; ZGPAT (IntAct/BioGRID) [PMID 25416956, 32296183]; ZMAT2 (IntAct/BioGRID) [PMID 25416956]; ZNF417 (IntAct/BioGRID) [PMID 25416956]; ZNF436 (IntAct/BioGRID) [PMID 32296183]; ZNF474 (IntAct/BioGRID) [PMID 32296183]; ZNF552 (IntAct/BioGRID) [PMID 32296183]; ZNF648 (IntAct/BioGRID) [PMID 32296183]; ZNF655 (IntAct/BioGRID) [PMID 32296183]; ZNF688 (BioGRID) [PMID 26871637]; ZNF785 (BioGRID) [PMID 26871637]; ZNF835 (IntAct/BioGRID) [PMID 32296183]; ZSWIM3 (IntAct/BioGRID) [PMID 32296183].